# thoracico-abdominal ganglion

Organism: Homo sapiens
Source: Harmonizome dataset TISSUES Text-mining Tissue Protein Expression Evidence Scores
Set type: tissue
Association: protein-tissue associations from automated text-mining of biomedical literature
Measurement: association by text-mining

Genes (7):
LGALS4, NPS, PPY, GAL, PDYN, CCK, GAST
